Organism: Homo sapiens
Source: Harmonizome dataset HMDB Metabolites of Enzymes
Set type: metabolite
Association: protein-metabolite associations by manual literature curation
Measurement: association by literature curation

Genes (34):
PNLIPRP1 LIPE LIPC P4HB APOA5 CD36 LIPF MTTP PNLIPRP2 PLB1 LIPA DGAT1 CPT1A CPT1B CPT2 APOE MGLL LIPG MOGAT3 APOC3 APOA1 CETP MOGAT1 PNPLA4 LPL
DGAT2 SLC27A1 PNLIP CES1 APOB APOA4 MOGAT2 CEL PNPLA3

Set: TG(18:3(9Z,12Z,15Z)/18:3(6Z,9Z,12Z)/22:6(4Z,7Z,10Z,13Z,16Z,19Z))
Link: http://www.hmdb.ca/metabolites/HMDB55265
